Transcription factor: NKX2-5 (NK2 homeobox 5)
Species: Homo sapiens
Database: ChEA3 tissue library, brain
Content: genes co-expressed with the factor in samples of this tissue

Co-expressed genes (300):
TBC1D29P AC009065.1 KCNK7 RP4-667H12.4 RAC1P1 CSAG2 AC103564.6 CARD9 EGFLAM RP11-356O24.1 RPL30P7 RP3-399J4.2 AC006335.2 PLEKHF2 RP11-433A19.2 TFAP2B SPANXB1 RP11-555K12.1 AK6P1 TLX3 GADD45G RP11-126F18.2 INHBB KRT8P4 RP11-481K16.2
MYDGF RP11-459A10.1 RPS17P5 PSMC1P12 LSR NCKAP5 MRS2 BSPH1 DCAF13P2 TRADD LRRC30 CTB-33G10.1 IFNL1 ELOCP20 RP1-281E18.1 EPHA2 RPL17P1 CDC42P5 SPANXA1 SPANXA2 RP11-339D20.1 ZNF449 SOD3 CYP4F30P IFNL2
PPP1R21 RP11-396M11.1 PCNPP5 SH3BP4 GOLGA2P4 TXNP4 CSAG3 HNRNPA1P45 ELOBP2 PLK2 SLC12A7 PRDX2P4 KRT80 STOML3 FLG ATF4P4 CCT6A2P PMS2P9 SERPINB5 ZNF575 RP11-342F17.1 HNRNPA1P72 GPRC5A LYPD1 TGFA
ATAD3A IFNL3 RPS2P52 UBTD1 RPL12P19 SEPTIN7P6 AC009414.1 ADRA2B RP5-966M1.6 SLC16A10 ANP32D ITGAD RP11-490K7.1 CPA6 RAB32 S100A4 RPS19P3 RPL21P122 RP11-6B6.3 UGT1A8 AC241377.1 TFDP1 RP11-553K23.2 LCE1E AC078899.1
BBOF1 TM4SF19 PLXNA3 DAP3P1 CXCL1 GSE1 RP11-67P15.1 THEMIS PNRC1 RPL34P26 ZNF559-ZNF177 SERP1 TPT1P6 FGFRL1 RIN3 HNRNPKP1 RP1-106C24.1 REXO4 PTPN9 SERF2 CD70 NADSYN1 GJD3 CTB-187L3.1 MUSTN1
HLA-C IFNB1 RPL23AP41 RAD9A PMEPA1 PFN1 MED12 MS4A8 OR7E29P AREG RPL26P30 RP11-393N4.2 THUMPD3 PLXND1 LEMD2 PROCR KLF5 EIF4A1P13 RP11-723O4.6 RAC1P7 RFXANK HCG4P11 AC241585.1 ACTN4 RAB20
RPS12P28 ZNF598 ITGA3 PGAP6 PDPN HTATIP2 ABTB2 SERBP1P3 CEACAM8 AC105339.1 REM2 CHKB-CPT1B OAS3 HNRNPA1P11 CDKN1C P4HB OFCC1 HRCT1 RPS17P2 RP11-261C10.7 NPIPB6 RP11-409C19.2 CD99 WDR1 TRIM67
EVA1B HNRNPA1P8 MRPL12 MELTF CHMP1B2P CSTL1 ARHGDIA PPP1CA RPL10P3 PLXNA1 FOSL2 COTL1 TPMTP1 ITPR3 NINJ1 GDF15 PSMB10 CAVIN1 CASZ1 RPS15AP11 RPS9 DLK1 POPDC1 CDKN2A TGFB1
XPNPEP2 ZNF414 GOLGA8H EIF2S2P2 WDR49 RP11-807H22.6 RPL39L TLN1 CTSZ SLC4A2 AC024592.12 CTC-554D6.1 RP11-364L4.1 KDELR2 DOT1L EIF4G1 SERINC4 HSPB1 RPL17P20 DUS3L RPL21P127 RP3-497J21.1 SLCO1B3 ENPEP ONECUT1
SHKBP1 PPDPF SYT9 KTI12 LMNTD1 RP11-670E13.3 GATA4 SPTSSA PPP1R14C PYURF RAB11FIP1 FABP5P11 SART1 FLNA TWIST1 ZDHHC12 GNG5 RPL17P41 MRPS2 HOXD12 RPL21P131 THRAP3P1 KCNN4 POLD2 CXCL8
CD109 C6orf15 TRIM38 PML GATD1 ECE1 TAGLN2 KRT33A POU3F4 RPS2P55 ESX1 PCDHB2 ASB1 CTD-2228K2.1 GPR62 RPL12P16 LGALS3BP ISCA1P4 ABCD1 AC068137.13 UNC93A S100A11 FGF2 ANPEP MLNR
FABP5P1 DSC2 SURF4 TLX1 POFUT1 CD151 RPL28 COX20P1 RP11-874G11.1 HELZ2 DAPL1 HOXC10 SIX2 PITX1 SCNN1B HLA-A MYH9 TIMP1 RPL26P37 PXN MAP2K3 RPL8 PIP5K1A RPS26P47 RP11-553N16.1
